# D030056L22Rik

Organism: Mus musculus
Source: miEAA, NPInter mature

microRNAs (6):
mmu-miR-145a-3p mmu-miR-26a-5p mmu-miR-26b-3p mmu-miR-295-3p mmu-miR-384-3p mmu-miR-871-5p
